ATPase binding
Candida albicans SC5314, Gene Ontology annotations

Binding to an ATPase, any enzyme that catalyzes the hydrolysis of ATP.

Identifier: GO:0051117
Parent terms: is a enzyme binding
Aspect: molecular function
Evidence codes: IBA biological aspect of ancestor

Genes annotated directly (2):
- STV1 (Stv1p): enables, IBA
- VPH1 (H(+)-transporting V0 sector ATPase subunit a): enables, IBA
